Disease: nephronophthisis 2
Species: Rattus norvegicus
Database: Rat Genome Database disease ontology annotations
Description: A nephronophthisis that has material basis in homozygous or compound heterozygous mutation in the INVS gene on chromosome 9q31.
Identifier: DOID:0111113
Synonyms: infantile nephronophthisis; infantile nephronophthisis 2; NPH2; NPHP2
Parent terms: is a nephronophthisis
Evidence codes: ISO sequence orthology; ISS sequence or structural similarity

Genes annotated directly (3):
- Invs (inversin): ISO from CTD; ISO from OMIM; ISO from ClinVar PMID:12872123; 2 more
- Nphp4 (nephrocystin 4): ISO from ClinVar PMID:25741868
- Ttc21b (tetratricopeptide repeat domain 21B): ISO from ClinVar PMID:16199547
